Relations of Homo sapiens RN7SK in curated interaction databases, through Pathway Commons

RN7SK interacts with BRD4 (BioGRID) [PMID 16109377]; CCNT1 (BioGRID) [PMID 15201869]; CDK9 (BioGRID) [PMID 11713532, 11713533, 14580347, 15713661, 16109377, 18483487 and 1 more]; DHX9 (BioGRID) [PMID 17611602]; HEXIM1 (BioGRID) [PMID 12832472, 14580347, 15169877, 15201869, 15713661, 16109377 and 2 more]; HEXIM2 (BioGRID) [PMID 15713661]; HMGA1 (BioGRID) [PMID 21087998]; HNRNPA1 (BioGRID) [PMID 17611602]; HNRNPA2B1 (BioGRID) [PMID 17611602]; HNRNPR (BioGRID) [PMID 17611602]; LARP7 (BioGRID) [PMID 18483487]; MEPCE (BioGRID) [PMID 17643375]; PPM1G (BioGRID) [PMID 26324325]; TRIM25 (BioGRID) [PMID 29117863].